Organism: Sus scrofa
Source: Gene Ontology annotations
Aspect: molecular function
Evidence codes: IBA biological aspect of ancestor; IEA electronic annotation; ISS sequence or structural similarity

Genes annotated directly (9):
- ANKRD54 (ankyrin repeat domain 54): enables, IBA; IEA
- APC: enables, IEA
- CDC37 (cell division cycle 37, HSP90 cochaperone): contributes to, IEA
- GCN1 (GCN1 activator of EIF2AK4): enables, IBA
- LY6G5B (lymphocyte antigen 6 family member G5B): enables, IEA; IBA
- PRKAG1: enables, IEA; ISS; IBA
- PRKAG3: enables, ISS; IBA
- PRR5 (proline rich 5): enables, IBA
- RGCC: enables, IEA

Further genes annotated to more specific terms (189):
CCNYL1, TCL1A, LOC100523736, A0A287B846, ALKAL2, CDKN2A, CIMAP3, DEPTOR, CCNC, AKT1S1, A0A286ZHX0, CCNL1, RAD50, CIB1, TCL1B, ERBB3, LRP6, PRKAR2A, DUS2, INCA1, CCNA1, PREX1, RPTOR, CEP43, SLC27A1,
FERMT2, CKS1B, RASIP1, TOPBP1, NCK1, CAB39, HYAL2, PPEF2, PRKRIP1, CDKN2D, F1SBK3, CD40LG, SAMD15, IBTK, GHRL, STAP1, CAMK2N1, CCNG2, INKA1, TRIB1, WNK1, SPRY1, DDX3X, CCNH, ALKAL1,
HSPB1, MOB3A, MOB2, RHEBL1, CCND1, CDKN1B, MAPRE3, PTPRB, AGRN, PKIB, DBF4, MOB1A, CASP3, CCNB3, PRKAR2B, HSPA5, EPO, CCNT2, PRKAR1A, PAK2, SPRED2, DAXX, NEK9, A0A8W4FCJ8, HEXIM1,
STRADA, PRKAR1B, ABL1, KAT2B, CAB39L, A0A5G2QST0, EREG, RAB13, DBF4B, GPRC5A, SMCR8, TPX2, CKS2, F1RJV0, CCNK, MAP2K2, MT3, MAP3K20, A0A287BHR5, ANKRD42, GREM1, MTCP1, CD24, CCNO, CNPPD1,
PAK1IP1, HTRA2, CCNE2, CDK5R1, PARP16, CCNJL, PKIA, STRADB, CCDC88A, MOB3B, DAB2IP, DELE1, CCNT1, SPRED1, HBEGF, MAP3K12, DUSP22, WNT11, FAM20A, ATAD3A, A0A8W4FLJ0, CCNA2, HEXIM2, CDKN1C, IQGAP1,
IGF2, CCND2, RACK1, ABI1, CDK5R2, MAP3K13, DGKQ, CCNQ, A0A8W4FNH2, CIT, GPRC5B, AFAP1L2, AXIN1, CCNI, VEGFA, CCNB1, MAP2K1, MLST8, GPRC5D, TGFB1, DNAJC3, NGF, RPLP1, CAMK2N2, SPDYA,
PREX2, EGF, HTR2A, SPRY2, CCNP, A0A8W4FH30, RHEB, CDKN2C, ETAA1, SH3BP5, ANGPT4, NPM1, CCNF, A0A287AEC1, GRM5, PTPRC, ITPRIP, PARP8, LOC110259300, CCNE1, TOM1L1, PJA2, INKA2, CCNB2, SPRY3,
MOB3C, CCNL2, A0A8W4F8X4, MNAT1, CCND3, ANKLE2, STK11, GSKIP, CDKN1A, A0A287A0E5, MBIP, NOLC1, SAV1, PKIG

GO term: protein kinase regulator activity
Modulates the activity of a protein kinase, an enzyme which phosphorylates a protein.
Identifier: GO:0019887
Parent terms: is a kinase regulator activity
Child terms with annotated genes: protein kinase inhibitor activity (66); cAMP-dependent protein kinase regulator activity (9); calcium-dependent protein kinase regulator activity (3); cyclin-dependent protein kinase regulator activity (47); protein kinase activator activity (107)
